# outer acrosomal membrane

Organism: Bos taurus
Source: Gene Ontology annotations
Aspect: cellular component
Evidence codes: IBA biological aspect of ancestor; IEA electronic annotation

The acrosomal membrane region that underlies the plasma membrane of the sperm. This membrane fuses with the sperm plasma membrane as part of the acrosome reaction.

Genes annotated directly (3):
- EQTN (equatorin): is active in, IBA
- SPACA4 (sperm acrosome associated 4): located in, IEA
- TEKT3 (tektin 3): located in, IEA

Identifier: GO:0002081
Parent terms: is a cytoplasmic vesicle membrane; part of acrosomal membrane
